# Tinnitus

Organism: Homo sapiens
Source: DisGeNET, all sources
Class: Disease or Syndrome

Score 0.3 or more (2):
IFNA2 NR4A2

Score 0.1 to 0.3 (41):
- BDNF (brain derived neurotrophic factor)
- ABAT (4-aminobutyrate aminotransferase)
- ARC (activity regulated cytoskeleton associated protein)
- CLCNKB (chloride voltage-gated channel Kb)
- COCH (cochlin)
- CCND1 (cyclin D1)
- CACNA1A (calcium voltage-gated channel subunit alpha1 A)
- CACNA1D (calcium voltage-gated channel subunit alpha1 D)
- CYP11B1 (cytochrome P450 family 11 subfamily B member 1)
- CYP11B2 (cytochrome P450 family 11 subfamily B member 2)
- DSPP (dentin sialophosphoprotein)
- JAK2 (Janus kinase 2)
- KCNJ5 (potassium inwardly rectifying channel subfamily J member 5)
- MPL (MPL proto-oncogene, thrombopoietin receptor)
- MPV17 (mitochondrial inner membrane protein MPV17)
- NAGA (alpha-N-acetylgalactosaminidase)
- NF2 (NF2, moesin-ezrin-radixin like (MERLIN) tumor suppressor)
- PDGFB (platelet derived growth factor subunit B)
- SDHB (succinate dehydrogenase complex iron sulfur subunit B)
- SDHC (succinate dehydrogenase complex subunit C)
- SDHD (succinate dehydrogenase complex subunit D)
- SLC12A3 (solute carrier family 12 member 3)
- SMARCB1 (SWI/SNF related BAF chromatin remodeling complex subunit B1)
- VHL (von Hippel-Lindau tumor suppressor)
- DNAH11 (dynein axonemal heavy chain 11)
- AIFM1 (apoptosis inducing factor mitochondria associated 1)
- KCNQ4 (potassium voltage-gated channel subfamily Q member 4)
- OSBPL2 (oxysterol binding protein like 2)
- MFN2 (mitofusin 2)
- AFG3L2 (AFG3 like matrix AAA peptidase subunit 2)
- DKK1 (dickkopf Wnt signaling pathway inhibitor 1)
- P2RX2 (purinergic receptor P2X 2)
- SLC39A14 (solute carrier family 39 member 14)
- STRN4 (striatin 4)
- SUFU (SUFU negative regulator of hedgehog signaling)
- TET2 (tet methylcytosine dioxygenase 2)
- DIABLO (diablo IAP-binding mitochondrial protein)
- FKRP (fukutin related protein)
- SLC44A4 (solute carrier family 44 member 4)
- TUBB6 (tubulin beta 6 class V)
- TMC1 (transmembrane channel like 1)

Score below 0.1, mostly text-mined (60):
TNF CSF2 LAMC2 GDNF IL2 NT5E PTPN4 PART1 SLC17A7 SLC17A6 ABR ACR ACTG1 AQP2 CNC2 CNR1 COMT COX8A CRYGD CYP2E1 DCX DIAPH1 EPS8 F11 GAD2
GAP43 GDF10 GJB2 GRIN2B GRM7 GSTP1 GTF2I HSPA4 IL1A IL1B IL1RN IL6 IL10 KCNE1 KCNQ2 NHS OTC PEPD CFP PRKAR1A SLC6A4 SLC8A1 SLC18A3 SLC25A1 TCEA1
THAS TRI-AAT9-1 TYMS KCNE3 SPIN1 PYCARD PTCRA HCCAT5 THEMIS ERVW-4

UMLS: C0040264
